# NAIF1 (nuclear apoptosis inducing factor 1)

Organism: Homo sapiens
Source: ChEA3, ARCHS4 co-expression library
Content: the 300 genes whose expression follows the factor's most closely across public RNA-seq samples

Co-expressed genes (300):
LGR6, GH1, FARP1, GLULP6, IGKV2OR2-8, IGKV2OR2-2, CSHL1, NLRP2, CYP1A2, FAM131A, BRDT, ALG14, KRTAP10-11, UBE2Q2P1, RP2, CPAMD8, VEZF1P1, USP17L5, CCNL1, NPAP1P6, PCDH8P1, USP17L27, USP17L28, USP17L29, USP17L30,
USP17L10, HOGA1, CACNB3, HNRNPUL2-BSCL2, BIN2P2, ZNF705D, ENTR1P1, ELOCP33, TMED10P1, GAPDHP15, TMED10P2, GAPDHP67, GAPDHP39, XKR9, GRPEL2P2, GAPDHP36, ADCY9, ZBTB4, GAPDHP28, GGT8P, SIRPB1, GAPDHP73, GAPDHP40, GAPDHP2, PLA2G2D,
REXO1L12P, FCGR2A, NRBF2P3, PROS2P, DDX3P3, UBE2V1P2, GAPDHP71, HK2P1, MANF, OPA3, FAM204CP, OR6E1P, GAPDHP61, HS6ST1P1, RAP1AP, HNRNPA1P19, GAPDHP75, RPL21P110, TAS2R63P, ATP6V0A2, NKIRAS2, GAPDHP69, TRMT44, OR2G6, TNRC6B,
TAS2R19, SLC35E4, DUX4L13, GAPDHP21, GAPDHP45, INO80C, CIAO3, USP17L24, USP17L25, USP17L26, KPTN, ARID3A, OR7E100P, BCDIN3D, GAPDHP52, NSMCE2, GAPDHP44, GPN2, GPR85, DNM1P46, ZNF99, MRM1, VTI1A, FADS3, YWHAEP7,
TRIM51EP, ELAVL1, ZNF491, FRG1, CA5A, GAPDHP64, GAPDHP1, HVCN1, CLYBL, ZNF75A, NLRP12, HINT3, VSTM1, GAPDHP63, GAPDHP62, KCNK18, TRIM38, POMZP3, PPP1R18, NUGGC, GAPDHP65, KCNJ14, KREMEN1, ZNF541, GAPDHP42,
SLC67A2, GAPDHP38, EXD1, TSSC2, LRRC57, ADGRE1, TMEM161BP1, DMC1, HERC2P5, SHANK1, HERC2P8, ZNF383, POLR2C, TRIM34, MORN3, CDC20P1, SAG, ZNF26, ZNF396, PABIR3, GAPDHP33, TRIQK, NPFFR1, SLFN13, FXYD5,
YARS2, FCAR, RBM14-RBM4, TPI1P1, USP17L12, FTH1P7, USP17L21, GAPDHP24, OTUD6B, ADAT2, TPTE2P2, TRIM41, KRT8P23, FAM221A, KLB, ZNF71, ZNF329, USP17L19, SCML2P2, OR1R1, GOLGA8UP, ABCB10P3, TRIM39, PGBD4, VDAC1P1,
NUP160, ZNF641, SH2D3A, WDR93, CYB561D1, NAMPTP1, C5AR2, LGALS3, CYP20A1, ANK3, PTGIR, DAPK2, RPL34P33, POFUT3, ELF1, NAP1L4P1, GH2, ZNF257, ANP32A, IFIT6P, RASGRP3, FYB1, CLEC12B, FAABTP, PPCDC,
EIF2S2, VN1R2, HEMK1, GAPDHP59, PIGL, MAPKAPK5, SPRY2, PDGFA, SENP2, GAPDHP46, NUDT13, STX6, DCUN1D3, WNT9B, CTC1, IGHD1-1, IGHD1-14, IGHD1-20, IGHD1-26, IGHD1-7, IGHD1OR15-1A, IGHD1OR15-1B, IGHD2-21, IGHD4-11, IGHD4-17,
IGHD4-23, IGHD4-4, IGHD4OR15-4A, IGHD4OR15-4B, IGHD5-12, IGHD5-18, IGHD5-24, IGHD5-5, IGHD5OR15-5A, IGHD5OR15-5B, IGHD6-13, IGHD6-19, IGHD6-25, IGHD6-6, IGHD7-27, IGHVIII-22-2, TRBD1, TRDD1, TRDD2, TRDD3, NMTRS-TGA3-1, TRIM60P10Y, ELOCP4, FGF22, IGHD3OR15-3A,
IGHD3OR15-3B, WDR73, ST3GAL2, ELOCP13, KRTAP5-14P, TSPY21P, RASGRP4, JAK1, YWHAEP2, PIH1D1, PRR23C, IGHD2OR15-2A, IGHD2OR15-2B, TSPY16P, MTND3P3, SLC16A4, RXRA, RTEL1P1, AHDC1, PNO1, LTBP3, EEF1A1P6, STX17, DGKG, IL17RA,
ELOCP9, CDY8P, RHOQP2, UBE2MP1, ETV4, TMEM41A, GAPDHP58, MTRNR2L13, KCNE3, MTND3P20, NBPF3, ZBTB8B, TUBBP1, GCA, E2F4, PIGX, MSNP1, MTND5P10, GAB2, ZBTB3, PEX12, SLC36A3, KRT8P29, METTL8, PCDHB1
